Set: HP_CAESAREAN_SECTION
Species: Homo sapiens
Database: MSigDB 2026.2.Hs, Human Phenotype Ontology
Description: Caesarean section. Delivery of a fetus through surgical incisions made through the abdominal wall (laparotomy) and the uterine wall (hysterotomy). []
Exact source: HP:0011410

Members (27):
- WDR83OS (WD repeat domain 83 opposite strand)
- CHD8 (chromodomain helicase DNA binding protein 8)
- KCNK3 (potassium two pore domain channel subfamily K member 3)
- PGBD5 (piggyBac transposable element derived 5)
- NOTCH3 (notch receptor 3)
- PTCD3 (pentatricopeptide repeat domain 3)
- SPINK5 (serine peptidase inhibitor Kazal type 5)
- MTM1 (myotubularin 1)
- EEFSEC (eukaryotic elongation factor, selenocysteine-tRNA specific)
- OPA1 (OPA1 mitochondrial dynamin like GTPase)
- POR (cytochrome p450 oxidoreductase)
- ZFX (zinc finger protein X-linked)
- POLR3A (RNA polymerase III subunit A)
- CACNA1D (calcium voltage-gated channel subunit alpha1 D)
- PTPMT1 (protein tyrosine phosphatase mitochondrial 1)
- COQ4 (coenzyme Q4)
- ARSB (arylsulfatase B)
- ASXL3 (ASXL transcriptional regulator 3)
- TAOK1 (TAO kinase 1)
- AGTPBP1 (ATP/GTP binding carboxypeptidase 1)
- TAF1 (TATA-box binding protein associated factor 1)
- LGI1 (leucine rich glioma inactivated 1)
- MCM4 (minichromosome maintenance complex component 4)
- ANKRD11 (ankyrin repeat domain 11)
- SATB1 (SATB homeobox 1)
- MAU2 (MAU2 sister chromatid cohesion factor)
- DHRS3 (dehydrogenase/reductase 3)
